Gene set: Periodontal Ehlers-Danlos syndrome ORPHA:75392
Species: Homo sapiens
Database: Enrichr library Orphanet Augmented 2021
Set type: genes associated with a disease
Resource: http://www.orphadata.org/

Genes (100):
COL3A1, TCIM, PLSCR4, COL15A1, LUM, SYNPO2, IGFBP7, DENND2B, POSTN, MXRA5, CFI, C1QTNF5, COL1A2, FAP, COL4A1, CFH, OLFML3, COL14A1, C1QTNF1, NNMT, FNDC1, LAMA4, PODN, COL16A1, COL6A3,
COL1A1, MMP2, COL6A1, ELN, ACTA2, LMOD1, CCN4, SERPINA3, MASP1, PRRX1, CALD1, COL5A2, MEDAG, DCN, ASPN, BHMT2, MRGPRF, C1R, SOD3, ADAMTS2, TIMP3, MFAP4, CLEC14A, ADAM33, VCAM1,
ITGA1, EDNRA, FAM114A1, FMOD, SRPX2, CXCL12, PDGFRB, AOX1, PAMR1, COL12A1, BGN, DPT, ISLR, C3, C1S, THY1, PCOLCE, THBS2, ADH1B, SERPING1, MYLK, ABI3BP, OSMR, DDR2, AGTR1,
IGFBP3, FAM180A, RARRES2, FN1, ITGBL1, LAMA2, PDGFRA, SVEP1, CFB, HTRA1, ECM2, SGCD, ANGPTL2, FIBIN, ABCA8, PLPP3, FBLN5, MATN2, OLFML1, TNS2, HSPB6, ADGRL4, FBN1, CCDC80, CRYAB
